Organism: Mus musculus
Source: Mouse Genome Informatics, Mammalian Phenotype annotations of single-gene genotypes

Genes whose perturbation gives this phenotype (3):
- Tmem70 (transmembrane protein 70): Tmem70<tm1a(KOMP)Wtsi>/Tmem70<tm1a(KOMP)Wtsi> PMID:28173120
- Hacd2 (3-hydroxyacyl-CoA dehydratase 2): Hacd2<tm1b(EUCOMM)Hmgu>/Hacd2<tm1b(EUCOMM)Hmgu> PMID:36693621
- Folr1 (folate receptor alpha): Folr1<tm1Fnn>/Folr1<tm1Fnn> PMID:10508523

Phenotype: delayed rostral neuropore closure
a delay in the fusion of the cephalic neural folds
Identifier: MP:0012708
Synonyms: delayed anterior cephalic closure; delayed anterior neural tube closure; delayed cephalic closure; delayed cranial neural fold fusion; delayed head fold fusion; delayed headfold fusion
Parent terms: is a delayed neural tube closure; is a abnormal embryonic tissue physiology
